CLDN14 (Homo sapiens): relations recorded in curated interaction databases

CLDN14 interacts with CTXN3 (IntAct/BioGRID) [PMID 32296183]; MAL (IntAct/BioGRID) [PMID 32296183]; PLEKHA1 (IntAct/BioGRID) [PMID 27107012]; PLLP (IntAct/BioGRID) [PMID 32296183].